# autosomal recessive nonsyndromic deafness 112

Organism: Danio rerio
Source: Alliance of Genome Resources disease annotations
Evidence codes: IEA electronic annotation

An autosomal recessive nonsyndromic deafness characterized by postlingual progressive sensorineural hearing impairment that has material basis in homozygous or compound heterozygous mutation in the BDP1 gene on chromosome 5q13.2.

Associated genes (1):
- zgc:162472 (zgc:162472): implicated via orthology, IEA based on BDP1 (Hsa)

Identifier: DOID:0111637
Synonyms: autosomal recessive deafness 112; BDP1-RELATED CONDITION; DFNB112; HEARING LOSS, AUTOSOMAL RECESSIVE 112
Parent terms: is a autosomal recessive nonsyndromic deafness
